Organism: Drosophila melanogaster
Source: FlyEnrichr library GO Biological Process GeneRIF Predicted zscore
Set type: genes predicted for the term from their co-expression with genes already linked to it

Genes (75):
- Tbce (Tubulin-binding cofactor E)
- trpl (transient receptor potential-like)
- cora (coracle)
- kst (karst)
- crc (cryptocephal)
- Hipk (Homeodomain interacting protein kinase)
- futsch (futsch)
- Culd (CUB and LDLa domain)
- raw (raw)
- ninaC (neither inactivation nor afterpotential C)
- Dark (Death-associated APAF1-related killer)
- Shal (Shaker cognate l)
- Galphaq (G protein alpha subunit q)
- Patronin (patronin)
- CASK (CASK)
- Actbeta (Activin-beta)
- shi (shibire)
- Klp64D (Kinesin-like protein at 64D)
- CarT (Carcinine transporter)
- CrebB (Cyclic-AMP response element binding protein B)
- CDase (Ceramidase)
- unc-104 (uncoordinated-104)
- chp (chaoptin)
- Fbxl4 (F box and leucine-rich-repeat gene 4)
- Tep4 (Thioester-containing protein 4)
- Sec6 (Secretory 6)
- Strica (Ser/Thr-rich caspase)
- Cds (CDP-diacylglycerol synthase)
- t (tan)
- Synj (Synaptojanin)
- Apc (APC-like)
- Cow (Carrier of Wingless)
- pigs (pickled eggs)
- trp (transient receptor potential)
- Syt1 (Synaptotagmin 1)
- egr (eiger)
- Sik2 (Salt-inducible kinase 2)
- stops (slow termination of phototransduction)
- Opa1 (Optic atrophy 1)
- bdl (borderless)
- nwk (nervous wreck)
- Pph13 (PvuII-PstI homology 13)
- bchs (blue cheese)
- PGRP-LA (Peptidoglycan recognition protein LA)
- Rh5 (Rhodopsin 5)
- Rop (Ras opposite)
- Sara (Smad anchor for receptor activation)
- robo1 (roundabout 1)
- scaf (scarface)
- Ide (Insulin degrading metalloproteinase)
- rut (rutabaga)
- flw (flapwing)
- puc (puckered)
- loco (locomotion defects)
- ninaE (neither inactivation nor afterpotential E)
- Jra (Jun-related antigen)
- hiw (highwire)
- Vha100-1 (Vacuolar H[+] ATPase 100kD subunit 1)
- Swip-1 (Swiprosin-1)
- trio (trio)
- Arr2 (Arrestin 2)
- l(2)gd1 (lethal (2) giant discs 1)
- Ets21C (Ets at 21C)
- Cadps (Calcium-dependent secretion activator)
- ninaB (neither inactivation nor afterpotential B)
- eys (eyes shut)
- scf (supercoiling factor)
- C3G (C3G guanyl-nucleotide exchange factor)
- nSyb (neuronal Synaptobrevin)
- cindr (CIN85 and CD2AP related)
- Nrx-1 (Neurexin 1)
- Syn (Synapsin)
- alpha-Spec (alpha Spectrin)
- norpA (no receptor potential A)
- Pdh (Photoreceptor dehydrogenase)

Gene set: hydrogen sulfide biosynthetic process (GO:0070814)
